Organism: Caenorhabditis elegans
Source: WormEnrichr library Coexpression Predicted GO Molecular Function 2018
Set type: genes predicted for the term from their co-expression with genes already linked to it

Genes (118):
F44B9.8, ruvb-2, lars-1, mtm-1, algn-2, pgs-1, taf-13, mrpl-13, pold-2, mdt-31, mtr-4, M18.3, parn-1, cyn-12, F58H1.3, C17G10.1, ubc-7, mrps-11, F52C6.3, bmk-1, ubh-3, met-2, cps-6, tsen-2, gtf-2H3,
Y41C4A.9, apc-1, tut-2, Y53G8AR.5, rars-1, nfi-1, got-2.1, Y38A10A.7, tct-1, fzo-1, Y67H2A.7, aap-1, C04F5.8, elpc-4, rpa-1, vars-1, mdt-20, sir-2.4, figl-1, drh-3, cyk-3, B0207.6, ZK1127.5, rpac-40, ska-1,
csn-2, exos-3, gtf-2H1, tif-1A, E02H1.1, ccdc-47, tgt-1, prmt-7, exos-9, rfc-4, ula-1, rpa-2, teg-4, F45G2.9, rpb-3, polq-1, rad-50, parg-1, dcr-1, rad-51, byn-1, pink-1, aph-1, rcq-5, sut-6,
rfl-1, F52C12.6, rei-1, ddb-1, C49H3.3, F42H10.6, baf-1, F55A11.4, cua-1, W09C3.4, cpsf-3, F44G4.1, rpc-1, rnh-2, riok-3, nol-9, san-1, nobh-1, eri-1, cep-1, seld-1, dpt-1, cku-70, Y39B6A.3, timm-23,
C25G4.2, pik-1, mus-81, exos-7, nst-1, F08F8.7, rpb-9, F56D2.2, asna-1, cyn-11, acl-11, toe-1, ythc-2, T01G1.4, tag-151, rpoa-12, elpc-3, ate-1

Gene list: ribonuclease activity (GO:0004540)
